Organism: Caenorhabditis elegans
Source: WormEnrichr library Phenotypes WormBase 2018
Set type: genes associated with a phenotype

Genes (9):
eri-3, rsa-1, eor-1, eri-5, H20J04.6, daf-2, mog-2, akt-1, daf-16

Gene set: protein interaction variant WBPhenotype:0001369
